Phenotype: renal glomerular protein deposits
Species: Mus musculus
Database: Mouse Genome Informatics, Mammalian Phenotype annotations of single-gene genotypes
Description: any anomalous accumulation of protein in the renal glomerulus
Identifier: MP:0020518
Parent terms: is a abnormal renal glomerulus morphology
Child terms with annotated genes: renal glomerular immunoglobulin deposits (34)

Genes whose perturbation gives this phenotype (12):
- Tns2 (tensin 2): Tns2<nph>/Tns2<nph> PMID:2523501
- Cfh (complement component factor h): Cfh<tm1Mbo>/Cfh<tm1Mbo> PMID:12091909; Cfh<tm1Mbo>/Cfh<tm1Mbo> PMID:18202746
- Lepr (leptin receptor): Lepr<db>/Lepr<db> PMID:823065
- Ins2 (insulin II): Ins2<Akita>/Ins2<Akita> PMID:22297672
- Fas (Fas cell surface death receptor): Fas<lpr>/Fas<lpr> PMID:309911
- Fcgr2b (Fc receptor, IgG, low affinity IIb): Fcgr2b<tm1Kgcs>/Fcgr2b<+> PMID:23109709
- C4b (complement C4B): C4b<tm1Crr>/C4b<tm1Crr> PMID:11067882
- Clu (clusterin): Clu<tm1Jakh>/Clu<tm1Jakh> PMID:11865066
- Apela (apelin receptor early endogenous ligand): Apela<tm1.2Brre>/Apela<tm1.2Brre> PMID:28663440
- Ncf2 (neutrophil cytosolic factor 2): Ncf2<tm1b(EUCOMM)Wtsi>/Ncf2<tm1b(EUCOMM)Wtsi> PMID:28471497
- Cfi (complement component factor i): Cfi<tm1Mcp>/Cfi<tm1Mcp> PMID:18202746
- Lyn (Lyn proto-oncogene, Src family tyrosine kinase): Lyn<tm1Sor>/Lyn<tm1Sor> PMID:23940344

Further genes annotated to more specific terms (27):
Trex1 Pld4 Man2a1 Clec2h Tnfrsf13b Tank Was Apcs Abca1 E2f2 Cyp19a1 Pkn1 urehr1 Gadd45b Esr1 Prkcd Scarf1 Traf3ip2 Tlr8 Lat Tlr7 Sirt1 Ikzf3 Fen1 Dtx1
Bcl2l11 Cd72
